microRNA set: P02744 Fructose galactose metabolism
Species: Homo sapiens
Database: miEAA, miRWalk Pathways mature

microRNAs (18):
- hsa-miR-122-5p
- hsa-miR-1225-5p
- hsa-miR-124-3p
- hsa-miR-1260b
- hsa-miR-1301-3p
- hsa-miR-148a-5p
- hsa-miR-196b-5p
- hsa-miR-197-3p
- hsa-miR-23b-3p
- hsa-miR-26b-5p
- hsa-miR-324-3p
- hsa-miR-324-5p
- hsa-miR-335-5p
- hsa-miR-346
- hsa-miR-375-3p
- hsa-miR-378a-3p
- hsa-miR-615-3p
- hsa-miR-92b-3p
